Gene list: visceral fat deposits and the metabolic syndrome
Species: Homo sapiens
Database: Harmonizome dataset Biocarta Pathways
Link: http://cgap.nci.nih.gov/Pathways/BioCarta/h_vobesityPathway
Set type: pathway
Association: protein-pathway associations from curated pathways
Measurement: association by literature curation

Genes (8):
- ADIPOQ (adiponectin, C1Q and collagen domain containing)
- HSD11B1 (hydroxysteroid 11-beta dehydrogenase 1)
- LPL (lipoprotein lipase)
- NR3C1 (nuclear receptor subfamily 3 group C member 1)
- PPARG (peroxisome proliferator activated receptor gamma)
- RETN (resistin)
- RXRA (retinoid X receptor alpha)
- TNF (tumor necrosis factor)
